Set: GOBP_POSITIVE_REGULATION_OF_PROTEIN_TYROSINE_KINASE_ACTIVITY
Species: Mus musculus
Database: MSigDB 2026.2.Mm, GO biological process
Description: positive regulation of protein tyrosine kinase activity
Exact source: GO:0061098

Members (15):
- Abi1 (abl interactor 1)
- Abi2 (abl interactor 2)
- Abi3 (ABI family member 3)
- Cass4 (Cas scaffolding protein family member 4)
- Csf1r (colony stimulating factor 1 receptor)
- Dok7 (docking protein 7)
- Dvl2 (dishevelled segment polarity protein 2)
- Egf (epidermal growth factor)
- Hsph1 (heat shock 105kDa/110kDa protein 1)
- Lilra5 (leukocyte immunoglobulin-like receptor, subfamily A (with TM domain), member 5)
- Nedd9 (neural precursor cell expressed, developmentally down-regulated gene 9)
- Reln (reelin)
- Srcin1 (SRC kinase signaling inhibitor 1)
- Unc119 (unc-119 lipid binding chaperone)
- Wnt3a (WNT family member 3A)
